# MP:0006092 abnormal olfactory sensory neuron morphology

Organism: Mus musculus
Source: Enrichr library MGI Mammalian Phenotype 2017
Set type: genes associated with a phenotype

Genes (20):
Npy2r, Npy1r, Cnga2, Atf5, Fezf1, Bbs1, Zeb1, Gsx2, Gdf11, Cckar, Bbs4, Ebf2, Npc1, Lgals1, Cetn2, Casp3, Or2b4, Chl1, H2bc11, Fst
